Regulator (lncRNA or gene): LAMTOR5-AS1 (LAMTOR5 and SLC16A4 antisense RNA 1)
Species: Homo sapiens
Database: LncTarD

Positively regulated targets (1):
- NRF2: Osteosarcoma, interact with protein, chemoresistance(+); PMID 34862368
